Relations of Homo sapiens SPRY4 in curated interaction databases, through Pathway Commons

SPRY4 interacts with ADAM12 (IntAct/BioGRID) [PMID 32296183]; ANKFY1 (BioGRID) [PMID 34079125]; AP2B1 (BioGRID) [PMID 34079125]; ARF6 (BioGRID) [PMID 34079125]; ASGR1 (BioGRID) [PMID 33961781]; ATN1 (IntAct) [PMID 32814053]; B3GAT1 (BioGRID) [PMID 34079125]; BET1 (IntAct/BioGRID) [PMID 29568061]; C11orf52 (BioGRID) [PMID 34079125]; CA9 (BioGRID) [PMID 28692057]; CASP6 (IntAct) [PMID 32814053]; CAV1 (BioGRID) [PMID 34079125]; CBL (IntAct/BioGRID) [PMID 18273061]; CCK (IntAct) [PMID 32814053]; CDC42 (BioGRID) [PMID 31871319]; CHAT (IntAct) [PMID 32814053]; COL8A1 (IntAct/BioGRID) [PMID 32296183]; COQ8A (IntAct) [PMID 32814053]; CREB5 (IntAct/BioGRID) [PMID 32296183]; CRYAA (IntAct) [PMID 32814053]; CTSD (IntAct) [PMID 32814053]; CXADR (BioGRID) [PMID 34079125]; DMWD (IntAct) [PMID 32814053]; DPP4 (BioGRID) [PMID 34709727]; EBAG9 (BioGRID) [PMID 34079125].
SPRY4 interacts with EFEMP2 (IntAct/BioGRID) [PMID 32296183]; ELOVL5 (BioGRID) [PMID 34079125]; FGFR3 (IntAct) [PMID 32814053]; FHL2 (IntAct/BioGRID) [PMID 32296183]; GARRE1 (BioGRID) [PMID 29395067]; GJA1 (BioGRID) [PMID 34079125]; GJD3 (BioGRID) [PMID 34079125]; GRB2 (BioGRID) [PMID 16893902]; GRN (IntAct) [PMID 32814053]; GSN (IntAct) [PMID 32814053]; HOXA1 (IntAct/BioGRID) [PMID 32296183]; HRAS (BioGRID) [PMID 30442766, 30639242]; HSPB1 (IntAct) [PMID 32814053]; KCNE3 (BioGRID) [PMID 33961781]; KCNJ2 (IntAct) [PMID 32541000]; KIF1B (IntAct) [PMID 32814053]; KLHL38 (IntAct/BioGRID) [PMID 32296183]; KLK6 (IntAct) [PMID 32814053]; KRAS (IntAct/BioGRID) [PMID 30194290, 30442766, 34079125]; KRTAP5-11 (IntAct/BioGRID) [PMID 32296183]; LAMP1 (IntAct/BioGRID) [PMID 29568061, 34079125]; LAMP2 (IntAct/BioGRID) [PMID 32814053, 34079125]; LAMP3 (BioGRID) [PMID 34079125]; LAMTOR1 (BioGRID) [PMID 34079125]; LMAN1 (BioGRID) [PMID 34079125].
SPRY4 interacts with MARCKS (BioGRID) [PMID 34079125]; MYOF (BioGRID) [PMID 33961781]; NEIL1 (BioGRID) [PMID 33961781]; NRAS (IntAct/BioGRID) [PMID 30194290, 30442766, 30639242]; NTRK2 (IntAct/BioGRID) [PMID 35384245]; NUTF2 (IntAct/BioGRID) [PMID 32296183]; ORMDL3 (IntAct/BioGRID) [PMID 28514442, 33961781]; OTX1 (IntAct/BioGRID) [PMID 32296183]; PIP4K2B (IntAct/BioGRID) [PMID 28514442, 33961781]; POU4F2 (IntAct/BioGRID) [PMID 32296183]; PRKN (IntAct) [PMID 32814053]; PRPF40A (IntAct) [PMID 32814053]; PRPS1 (IntAct) [PMID 32814053]; RAB11A (BioGRID) [PMID 34079125, 37232246]; RAB25 (BioGRID) [PMID 37232246]; RAB2A (BioGRID) [PMID 34079125]; RAB35 (BioGRID) [PMID 34079125]; RAB3B (BioGRID) [PMID 34079125]; RAB4A (BioGRID) [PMID 34079125, 37232246]; RAB5A (BioGRID) [PMID 34079125]; RAB5C (BioGRID) [PMID 34079125]; RAB9A (BioGRID) [PMID 34079125]; RAC1 (BioGRID) [PMID 31871319]; RAC3 (BioGRID) [PMID 31871319]; RAF1 (BioGRID) [PMID 12717443].
SPRY4 interacts with RAN (IntAct) [PMID 32814053]; RHOA (BioGRID) [PMID 31871319]; RHOB (BioGRID) [PMID 34079125]; RHOG (BioGRID) [PMID 31871319]; RHOH (BioGRID) [PMID 31871319]; RHOJ (BioGRID) [PMID 31871319]; RHOQ (BioGRID) [PMID 31871319]; RHOU (BioGRID) [PMID 31871319]; RIN3 (IntAct/BioGRID) [PMID 25814554]; RNF11 (IntAct) [PMID 32814053]; SPRED1 (IntAct) [PMID 32814053]; SPRY2 (BioGRID) [PMID 15004239]; STIP1 (IntAct) [PMID 32814053]; STK16 (BioGRID) [PMID 33961781]; STX6 (BioGRID) [PMID 34079125]; STX7 (BioGRID) [PMID 34079125]; STYK1 (IntAct/BioGRID) [PMID 35384245]; TESK1 (BIND/IntAct/BioGRID) [PMID 12027893, 17974561]; TFRC (BioGRID) [PMID 34709727]; TGOLN2 (IntAct/BioGRID) [PMID 29568061]; TMEM17 (IntAct/BioGRID) [PMID 26638075]; TNS2 (IntAct/BioGRID) [PMID 25814554]; TSPAN15 (BioGRID) [PMID 33961781]; TTR (IntAct) [PMID 32814053]; UBQLN1 (IntAct) [PMID 32814053].
SPRY4 interacts with VENTX (IntAct/BioGRID) [PMID 32296183]; WFS1 (IntAct) [PMID 32814053]; ZDHHC13 (BioGRID) [PMID 33961781]; ZDHHC17 (IntAct/BioGRID) [PMID 24705354]; ZFPL1 (BioGRID) [PMID 34079125].